Organism: Sus scrofa
Source: Gene Ontology annotations
Aspect: biological process
Evidence codes: IEA electronic annotation

Genes annotated directly (1):
- HAND2 (heart and neural crest derivatives expressed 2): involved in, IEA

GO term: regulation of secondary heart field cardioblast proliferation
Any process that modulates the frequency, rate or extent of cardioblast proliferation in the second heart field. A cardioblast is a cardiac precursor cell. It is a cell that has been committed to a cardiac fate, but will undergo more cell division rather than terminally differentiating. The secondary heart field is the region of the heart that will form the majority of the mesodermal component of the right ventricle, the arterial pole (outflow tract) and the venous pole (inflow tract).
Identifier: GO:0003266
Synonyms: regulation of second heart field cardioblast proliferation; regulation of SHF cardioblast proliferation
Parent terms: is a regulation of cardioblast proliferation
